Set: MP_ABNORMAL_TURBINATE_MORPHOLOGY
Species: Mus musculus
Database: MSigDB 2026.2.Mm, Mammalian Phenotype Ontology
Description: any structural anomaly of the small curved bones that extends horizontally along the lateral wall of the nasal passage
Exact source: MP:0002244

Members (11):
Akr1a1 Aldh1a3 Col1a1 Cplane1 Dlx5 E2f4 Gsc Prkra Six1 Tcof1 Zeb1
